sphinganine metabolic process
Bos taurus, Gene Ontology annotations

The chemical reactions and pathways involving sphinganine, D-erythro-2-amino-1,3-octadecanediol.

Identifier: GO:0006667
Synonyms: dihydrosphingosine metabolic process; dihydrosphingosine metabolism; sphinganine metabolism
Parent terms: is a diol metabolic process; is a sphingoid metabolic process
Aspect: biological process
Evidence codes: IBA biological aspect of ancestor

Genes annotated directly (1):
- DEGS2 (delta 4-desaturase, sphingolipid 2): involved in, IBA
